# non-syndromic X-linked intellectual disability 107

Organism: Rattus norvegicus
Source: Alliance of Genome Resources disease annotations
Evidence codes: IEA electronic annotation

A non-syndromic X-linked intellectual disability characterized by mild to moderate intellectual disability that has material basis in heterozygous or hemizygous mutation in CXorf56 on chromosome Xq24.

Associated genes (1):
- Steep1 (STING1 ER exit protein 1): implicated via orthology, IEA based on STEEP1 (Hsa)

Identifier: DOID:0112054
Synonyms: INTELLECTUAL DISABILITY, X-LINKED 107; MRX107; XLID107; X-linked intellectual developmental disorder 107; X-linked mental retardation 107
Parent terms: is a non-syndromic X-linked intellectual disability; is a X-linked dominant disease
